acute kidney failure
Mus musculus, Rat Genome Database disease ontology annotations

Abrupt reduction in kidney function. Acute kidney injury encompasses the entire spectrum of the syndrome including acute kidney failure; ACUTE KIDNEY TUBULAR NECROSIS; and other less severe conditions.

Identifier: DOID:3021
Synonyms: acute kidney failures; Acute Kidney Injuries; Acute Kidney Injury; Acute Kidney Insufficiencies; Acute Kidney Insufficiency; Acute Renal Failure
Parent terms: is a kidney failure
Child terms with annotated genes: hepatorenal syndrome (5); acute kidney tubular necrosis (12); Contrast-Induced Nephropathy (16); Kidney Reperfusion Injury (166)
Evidence codes: EXP inferred from experiment; IDA direct assay; IEP expression pattern; IMP mutant phenotype; ISO sequence orthology

Genes annotated directly (223):
- A2m: ISO from CTD PMID:23052191
- Ace: treatment, ISO PMID:24502693
- Adrb2: ISO PMID:14747378; ISO PMID:19020966 | treatment, ISO PMID:19887504
- Afm: ISO from CTD PMID:28885000
- Ager (advanced glycosylation end product-specific receptor): ISO PMID:21811803
- Ahsg: ISO from CTD PMID:28885000
- Alad: ISO PMID:19484701
- Alb: ISO from CTD PMID:2048579
- Alox5: ISO PMID:19194548
- Ambp: ISO from CTD PMID:28885000; ISO PMID:8963945
- Amn: ISO from CTD PMID:20514524
- Anxa1: treatment, ISO PMID:22101490
- Ar (androgen receptor): ISO PMID:24503548
- Arg1: ISO PMID:12371970
- Arg2: ISO PMID:12371970
- Atp5f1b: ISO from CTD PMID:25666834
- Avp: ISO from CTD PMID:2139164
- Avpr1a: ISO PMID:17347933
- Azgp1: disease progression, ISO PMID:23849457
- B2m: ISO PMID:19536607; ISO from CTD PMID:22005293
- Bad: treatment, ISO PMID:20037173
- Bax: ISO from CTD PMID:20623750 | treatment, ISO PMID:20037173
- Bcl2: ISO PMID:20037173
- Bcl2l1: ISO PMID:20037173
- Bdkrb2: ISO from CTD PMID:24975837
- C3: ISO from CTD PMID:28885000
- Capn1: treatment, ISO PMID:24158126
- Casp1: ISO PMID:16557226
- Ccl11: IEP PMID:22778179
- Ccl3: ISO PMID:20482449
- Ccl5: IEP PMID:19508392
- Ccr5: ISO from CTD PMID:26055553
- Cct7 (chaperonin containing TCP1 subunit 7): ISO from CTD PMID:31825490
- Cd44: ISO from CTD PMID:23052191
- Cd46: ISO from ClinVar PMID:25741868
- Cdan1: ISO from ClinVar PMID:25741868
- Cdkn1b: ISO PMID:16557226
- Ces1c: EXP from CTD PMID:28885000
- Cfi: ISO from ClinVar
- Cftr: ISO from ClinVar PMID:12955726
- Clu: ISO from CTD PMID:20118187; ISO PMID:22581811
- Col4a4: ISO from ClinVar PMID:25741868
- Cp: ISO from CTD PMID:28885000
- Crp: ISO PMID:22551254; ISO PMID:22694718
- Csf1: IMP PMID:23143303
- Csf1r: IMP PMID:23143303
- Cst3 (cystatin C): ISO from CTD PMID:22005293
- Cxcl1 (C-X-C motif chemokine ligand 1): IEP PMID:21677145
- Cyp1a1: treatment, IDA PMID:18495746; IDA PMID:19890363
- Cyp1a2: treatment, IDA PMID:18495746; IDA PMID:23981375
- Cyp1b1: ISO from CTD PMID:35678542
- Cyp27b1: ISO PMID:6223803
- Cyp2c38: ISO from CTD PMID:19814645
- Cyp2c65: ISO from CTD PMID:19814645
- Cyp2d22: ISO from CTD PMID:19814645
- Cyp2e1: treatment, ISO PMID:24412858; ISO PMID:24717297
- Ddit3: ISO PMID:15476864
- Dgke (diacylglycerol kinase, epsilon): ISO from ClinVar PMID:23274426
- Dll4: ameliorates, IDA PMID:19828677
- Ece1: ISO PMID:10073607; ISO PMID:11043448
- Edn1: IEP PMID:19967049; ISO from CTD PMID:9788586
- Egf: ISO PMID:11340354; ISO PMID:20482449
- Egfr: ISO PMID:11340354; ISO from CTD PMID:14638913
- Egln1: ISO PMID:19349364
- Egln3: ISO PMID:19349364
- Epas1: treatment, ISO PMID:16762988
- Ephx2: ISO from CTD PMID:26165641
- Epo: ISO from CTD PMID:21847101 | treatment, ISO PMID:22209169; ISO PMID:22235348
- Fas: ISO PMID:21374789
- Fat1 (FAT atypical cadherin 1): ISO from ClinVar PMID:25741868
- Fga: ISO PMID:15805072
- Fis1: ISO PMID:26480480
- Fn1: ISO PMID:11768240; ISO PMID:12884040
- Fstl1: ISO from CTD PMID:20861081
- G6pdx: ISO from CTD PMID:4794122
- Gas6: ISO from CTD PMID:19564549
- Gata6: ISO from ClinVar PMID:25741868
- Gatm: ISO PMID:2752493
- Gc: ISO from CTD PMID:28885000
- Gfer: ISO from CTD PMID:20030531; ISO PMID:20030531 | treatment, ISO PMID:20030531
- Ghrl: IDA PMID:19625378
- Got2: ISO PMID:23924727
- Gpnmb: ISO from CTD PMID:23052191
- Gpt: treatment, ISO PMID:22209169
- Gpx3: ISO PMID:36583727
- Gpx4: treatment, ISO PMID:29548851
- Gsk3b: ISO from CTD PMID:22785175
- Gsr: IEP PMID:22286819; ISO PMID:1870354
- Gstm2: ISO from CTD PMID:20623750
- Gstp1: ISO from CTD PMID:20623750; ISO PMID:20798258
- Havcr1: IEP PMID:23019274; ISO from CTD PMID:20118187; ISO PMID:23319831; 1 more
- Hbegf: ISO PMID:11340354; ISO from CTD PMID:7635938
- Hdac2: treatment, IEP PMID:22933299
- Hdac3: ISO PMID:21416250
- Hdac5: ISO PMID:21416250 | treatment, IEP PMID:22933299
- Hes1: ISO PMID:24325066; ISO PMID:24397211
- Hexb: ISO from CTD PMID:22005293
- Hgf: exacerbates, ISO PMID:18824844
- Hif1a: ISO PMID:15673301; ISO PMID:18593636 | treatment, ISO PMID:16762988
- Hipk1: ISO from CTD PMID:36052886
- Hmgcr: IMP PMID:16557230
- Hmox1: ISO from CTD PMID:21048024 | treatment, ISO PMID:23807243
- Hp: ISO PMID:19270397; ISO from CTD PMID:28885000
- Hpx: ISO from CTD PMID:28885000
- Hspa1a: ISO from CTD PMID:12690470
- Hspa8: ISO PMID:14966137
- Icam1: treatment, ISO PMID:22659586
- Ifi35: ISO from CTD PMID:40654249
- Ifna2: ISO from CTD PMID:12810204
- Igf1 (insulin-like growth factor 1): ISO from CTD PMID:7540432
- Igf1r: ISO PMID:9767523
- Igfbp1: ISO from CTD PMID:7540432
- Il10: ISO from CTD PMID:18460982
- Il18: IMP PMID:11342578
- Il1a: IMP PMID:21716595
- Il1b: IDA PMID:22286667; IEP PMID:21677145; ISO PMID:22659586; 1 more
- Il1rn (interleukin 1 receptor antagonist): IDA PMID:14610321; ISO PMID:16259926; ISO PMID:16763508
- Il20: ISO from CTD PMID:18496552
- Il6: ISO PMID:18074478; ISO from CTD PMID:21570986
- Ins2: ISO from CTD PMID:12243603
- Jak2: treatment, IEP PMID:31250048
- Klk1: ISO from CTD PMID:18227104
- Kng1: ISO from CTD PMID:3015452
- Lcn2: ISO from CTD PMID:20623750; ISO PMID:23336369; ISO PMID:23683031; 1 more
- Lgals3: ISO PMID:10980121
- Lrg1: ISO from CTD PMID:34677723
- Lrp2: ISO from CTD PMID:29286200
- Mb: IEP PMID:37175528; ISO PMID:23497406; ISO PMID:9822635 | treatment, ISO PMID:20133658
- Mcoln1: ISO from CTD PMID:38097005
- Met: ISO PMID:17940345
- Mfn1 (mitofusin 1): ISO PMID:26480480
- Mir10a: ISO from CTD PMID:30682439
- Mir122: ISO from CTD PMID:30682439
- Mir140: ISO from CTD PMID:30682439
- Mir143: ISO from CTD PMID:30682439
- Mir146b: ISO from CTD PMID:30682439
- Mir148a: ISO from CTD PMID:30682439
- Mir151: EXP from CTD PMID:30682439
- Mir152: ISO from CTD PMID:32583487
- Mir192: ISO from CTD PMID:30682439
- Mir215: ISO from CTD PMID:30682439
- Mir23a (microRNA 23a): ISO from CTD PMID:30682439
- Mir25: ISO from CTD PMID:30682439
- Mir26a-1: ISO from CTD PMID:30682439
- Mir30a: ISO from CTD PMID:30682439
- Mir30d: ISO from CTD PMID:30682439
- Mir335: ISO from CTD PMID:36052886
- Mir423 (microRNA 423): disease progression, ISO PMID:32984995
- Mir486: EXP from CTD PMID:30682439
- Mir494: ISO PMID:23160513
- Mir99a (microRNA 99a): ISO from CTD PMID:30682439
- Mirlet7i (microRNA let7i): ISO from CTD PMID:30682439
- Mpo: ISO PMID:19793022; ISO from CTD PMID:20623750; ISO PMID:22739978
- mt-Atp6: ISO from ClinVar PMID:25741868
- Mthfr: ISO from CTD PMID:17387702
- Mtor (mechanistic target of rapamycin kinase): ISO PMID:23022334
- Muc20: IEP PMID:14565953
- Mug1: EXP from CTD PMID:28885000
- Myc: susceptibility, IEP PMID:23228991
- Ndufb8: ISO PMID:22160772
- Nes: ISO PMID:24503548
- Nfe2l2: ISO from CTD PMID:24958931 | treatment, ISO PMID:24291173
- Nfkb1 (nuclear factor of kappa light polypeptide gene enhancer in B cells 1, p105): ISO from CTD PMID:29286200
- Nos1: ISO PMID:14531809
- Nos2: ISO from CTD PMID:9810145
- Nos3: ISO PMID:28947737; ISO from CTD PMID:9788586
- Nppa: ISO from CTD PMID:1825077; ISO PMID:22209992
- Nppb: ISO PMID:22209992; ISO PMID:23192919; ISO PMID:23415693; 1 more
- Nqo1: ISO from CTD PMID:26723870 | treatment, ISO PMID:28230744
- Ocln: ISO from CTD PMID:19766176
- Orm1 (orosomucoid 1): ISO from CTD PMID:28885000
- Parp1: IMP PMID:21884784
- Pkd2: ISO PMID:12089381
- Plat: ISO PMID:9767551
- Plg: ISO from CTD PMID:28885000
- Pomc: ISO from CTD PMID:17216604
- Pparg: ISO from CTD PMID:20623750 | treatment, ISO PMID:17494862
- Ppargc1a: IEP PMID:21881206; IMP PMID:21881206
- Proc: treatment, ISO PMID:19092124
- Procr: treatment, ISO PMID:23807243
- Ptafr: treatment, ISO PMID:2538527
- Ptger4: treatment, ISO PMID:16871242
- Ptgs2: ISO PMID:21893983
- Rapgef3: ISO from CTD PMID:21745194
- Rb1: ISO PMID:19428114
- Ren1: exacerbates, ISO PMID:30407370
- Scgb1a1 (secretoglobin, family 1A, member 1): ISO PMID:18824919
- Serpinc1: ISO PMID:26108065
- Sirt1: ISO from CTD PMID:21416250 | severity, ISO PMID:21416250
- Slc11a1: ISO from CTD PMID:20623750
- Slc22a1 (solute carrier family 22 (organic cation transporter), member 1): treatment, ISO PMID:22414646
- Slc22a12: ISO from CTD PMID:14655203
- Slc22a2: ISO PMID:18612803 | susceptibility, ISO PMID:19625999 | treatment, ISO PMID:22414646
- Slc34a1: disease progression, IEP PMID:19729856
- Sod1 (superoxide dismutase 1, soluble): ISO from CTD PMID:28885000
- Spp1: IEP PMID:22863853; ISO from CTD PMID:11274264
- Tbx1: ISO PMID:24817956
- Tff3: ISO from CTD PMID:23052191
- Tgfa: ISO PMID:11340354
- Tgfb1: ISO from CTD PMID:10469268
- Tgfbr1: ISO from CTD PMID:34677723
- Thbd: ISO PMID:17804460 | treatment, ISO PMID:19176699
- Tlr2: IMP PMID:22655058; ISO from CTD PMID:29286200
- Tlr4 (toll-like receptor 4): IEP PMID:16638912; IMP PMID:22655058; ISO from CTD PMID:29286200 | treatment, ISO PMID:22266601
- Tlr9: IMP PMID:23548820
- Tnf: ISO from CTD PMID:16595132 | susceptibility, IMP PMID:21150875
- Tnfrsf12a: ISO from CTD PMID:23052191
- Tnfrsf1a: IMP PMID:12023385; ISO PMID:12500222; ISO PMID:18074478 | susceptibility, IMP PMID:21150875
- Tnfrsf1b: IMP PMID:12865254; ISO PMID:12500222; ISO PMID:18074478
- Trf: ISO from CTD PMID:28885000
- Trp53: ISO from CTD PMID:20603111
- Tsc1: ISO from ClinVar PMID:25741868
- Ttr: ISO from CTD PMID:28885000
- Ugt1a1 (UDP glucuronosyltransferase 1 family, polypeptide A1): ISO from CTD PMID:3864191
- Ugt1a9: ISO from CTD PMID:20623750
- Uox: ISO from CTD PMID:16313266
- Uts2r: ISO PMID:15146030
- Vegfa: ISO from CTD PMID:20943766
- Wnt4: ISO PMID:12707392
- Wt1: ISO from ClinVar PMID:28492532
- Xdh: treatment, IDA PMID:18539378; ISO PMID:19628223; ISO PMID:22571266
- Yars1: ISO from ClinVar PMID:27633801
- Zfp644: ISO from CTD PMID:36052886

Further genes annotated to more specific terms (119):
- Ccl2 (C-C motif chemokine ligand 2)
- Ifng (interferon gamma)
- Mir146 (microRNA 146)
- Fgfr2 (fibroblast growth factor receptor 2)
- Muc1 (mucin 1, transmembrane)
- Bdkrb1 (bradykinin receptor, beta 1)
- Acta1 (actin alpha 1, skeletal muscle)
- Sod2 (superoxide dismutase 2, mitochondrial)
- Vcam1 (vascular cell adhesion molecule 1)
- Lep (leptin)
- Ak4 (adenylate kinase 4)
- Hsp90aa1 (heat shock protein 90, alpha (cytosolic), class A member 1)
- Adam2 (a disintegrin and metallopeptidase domain 2)
- Hsp90b1 (heat shock protein 90, beta (Grp94), member 1)
- Atm (ataxia telangiectasia mutated)
- Plau (plasminogen activator, urokinase)
- Mir188 (microRNA 188)
- Aldh2 (aldehyde dehydrogenase 2, mitochondrial)
- Peg10 (paternally expressed 10)
- Hyal2 (hyaluronoglucosaminidase 2)
- Ezh2 (enhancer of zeste 2 polycomb repressive complex 2 subunit)
- Cited1 (Cbp/p300-interacting transactivator with Glu/Asp-rich carboxy-terminal domain 1)
- Adam17 (a disintegrin and metallopeptidase domain 17)
- Inhbb (inhibin beta-B)
- Serpine1 (serine (or cysteine) peptidase inhibitor, clade E, member 1)
- Daxx (Fas death domain-associated protein)
- Cxcr2 (C-X-C motif chemokine receptor 2)
- Tfpi (tissue factor pathway inhibitor)
- Fos (Fos proto-oncogene, AP-1 transcription factor subunit)
- Casp7 (caspase 7)
- Cd40 (CD40 antigen)
- Ciita (class II transactivator)
- Nog (noggin)
- Il12b (interleukin 12b)
- Mc1r (melanocortin 1 receptor)
- Ogg1 (8-oxoguanine DNA-glycosylase 1)
- Map3k5 (mitogen-activated protein kinase kinase kinase 5)
- Rnls (renalase, FAD-dependent amine oxidase)
- Pdgfrb (platelet derived growth factor receptor, beta polypeptide)
- Ep300 (E1A binding protein p300)
- Adm (adrenomedullin)
- Cfb (complement factor B)
- Glo1 (glyoxalase 1)
- Ddr1 (discoidin domain receptor family, member 1)
- Mir320 (microRNA 320)
- Bmi1 (Bmi1 proto-oncogene, polycomb ring finger)
- Suz12 (SUZ12 polycomb repressive complex 2 subunit)
- Hspa5 (heat shock protein family A (Hsp70) member 5)
- Has1 (hyaluronan synthase 1)
- Hsf1 (heat shock factor 1)
- Mmp7 (matrix metallopeptidase 7)
- F3 (coagulation factor III, tissue factor)
- Acvr2b (activin receptor IIB)
- Fabp1 (fatty acid binding protein 1, liver)
- H2ax (H2A.X variant histone)
- Src (src proto-oncogene, non-receptor tyrosine kinase)
- Ptgis (prostaglandin I2 (prostacyclin) synthase)
- Map1lc3a (microtubule-associated protein 1 light chain 3 alpha)
- Prnp (prion protein)
- Elane (elastase, neutrophil expressed)
- Pax2 (paired box 2)
- Apoa1 (apolipoprotein A-I)
- Hyal1 (hyaluronoglucosaminidase 1)
- Six2 (sine oculis-related homeobox 2)
- Eed (embryonic ectoderm development)
- Calca (calcitonin/calcitonin-related polypeptide, alpha)
- Col1a1 (collagen, type I, alpha 1)
- Becn1 (beclin 1, autophagy related)
- Drd3 (dopamine receptor D3)
- Mapk8 (mitogen-activated protein kinase 8)
- Has2 (hyaluronan synthase 2)
- Gstt1 (glutathione S-transferase, theta 1)
- Itgb2 (integrin beta 2)
- Fgb (fibrinogen beta chain)
- Casp12 (caspase 12)
- Adipoq (adiponectin, C1Q and collagen domain containing)
- Bnip3 (BCL2/adenovirus E1B interacting protein 3)
- Ctla4 (cytotoxic T-lymphocyte-associated protein 4)
- Pdgfra (platelet derived growth factor receptor, alpha polypeptide)
- Kcnj11 (potassium inwardly rectifying channel, subfamily J, member 11)
- Fgg (fibrinogen gamma chain)
- Ppara (peroxisome proliferator activated receptor alpha)
- Cfh (complement component factor h)
- Gstm1 (glutathione S-transferase, mu 1)
- Cyp19a1 (cytochrome P450, family 19, subfamily a, polypeptide 1)
- Aco1 (aconitase 1)
- Nox1 (NADPH oxidase 1)
- Fasl (Fas ligand)
- Anxa5 (annexin A5)
- Cxcl2 (C-X-C motif chemokine ligand 2)
- Casp3 (caspase 3)
- Tek (TEK receptor tyrosine kinase)
- Ccn2 (cellular communication network factor 2)
- Adamts1 (ADAM metallopeptidase with thrombospondin type 1 motif 1)
- Dhfr (dihydrofolate reductase)
- Stat6 (signal transducer and activator of transcription 6)
- Shh (sonic hedgehog signaling molecule)
- Cs (citrate synthase)
- Kl (klotho)
- Pdgfa (platelet derived growth factor, alpha)
- Nr4a1 (nuclear receptor subfamily 4, group A, member 1)
- Cd14 (CD14 antigen)
- Pdgfb (platelet derived growth factor subunit B)
- Bmp7 (bone morphogenetic protein 7)
- Zfp667 (zinc finger protein 667)
- Fcgr1 (Fc receptor, IgG, high affinity I)
- Col3a1 (collagen, type III, alpha 1)
- Mmp3 (matrix metallopeptidase 3)
- Ccn1 (cellular communication network factor 1)
- Eng (endoglin)
- Apaf1 (apoptotic peptidase activating factor 1)
- Akr1a1 (aldo-keto reductase family 1, member A1)
- Hc (hemolytic complement)
- Ikbkb (inhibitor of kappaB kinase beta)
- Vwf (Von Willebrand factor)
- Sell (selectin, lymphocyte)
- Kmt2a (lysine (K)-specific methyltransferase 2A)
- Mir30e (microRNA 30e)
- Ace2 (angiotensin converting enzyme 2)
